Gene set: phasmid neuron(WBbt:0006753)
Species: Caenorhabditis elegans
Database: WormEnrichr library Anatomic Associations WormBase 2018
Set type: genes associated with an anatomical structure

Genes (176):
aak-2, aakg-4, acc-2, amx-1, arl-13, arl-6, arrd-4, avr-14, bbs-1, bbs-2, bbs-5, bbs-8, blmp-1, bra-1, C33A12.4, cank-26, ccep-290, cdkl-1, ceh-12, ceh-13, ceh-14, ceh-19, che-11, che-12, che-13,
che-2, che-7, clc-6, clhm-1, cnx-1, cog-1, coq-8, daf-1, daf-41, dgtr-1, djr-1.2, dkf-1, dmd-3, dmsr-1, dop-5, dop-6, dyf-1, dyf-11, dyf-13, dyf-18, dyf-3, dyf-5, dyf-6, dylt-2, dyrb-1,
eat-4, egl-43, F10E9.1, F41E7.9, F47G4.5, F55A4.3, F59G1.4, flp-15, flp-4, flp-7, fut-1, gcy-12, gcy-17, glp-1, goa-1, gpa-1, gpa-13, gpa-14, gpa-15, gpa-2, gpa-3, gpa-6, gpa-9, gpc-1, hasp-1,
hlh-14, hlh-29, ida-1, ift-139, ift-81, ifta-1, ifta-2, ins-2, inx-13, inx-19, jbts-14, K07C11.10, K12H6.12, kap-1, klp-11, kqt-3, lin-11, lin-48, lite-1, maph-9, mapk-15, mir-124, mks-3, mks-5, mks-6,
mksr-2, myrf-1, ncr-1, ncs-1, ncx-3, nekl-1, nhr-178, nhr-258, nhr-57, nlp-1, nlp-14, nlp-7, nphp-1, nphp-2, nphp-4, npr-1, npr-5, nubp-1, nud-1, ocr-2, odr-4, odr-8, osm-1, osm-10, osm-12,
osm-3, osm-5, osm-6, osm-9, osta-1, pax-3, pdf-1, pdf-2, pdfr-1, peli-1, pkc-1, pnc-1, qui-1, R102.2, rbg-3, rgs-3, rhgf-1, ric-8, ser-3, sgk-1, shl-1, sid-3, snai-1, sra-39, srab-20,
srb-6, srd-16, srh-18, srh-74, srp-2, stam-1, tax-6, tba-5, tbb-4, tmc-1, tmem-17, tmem-218, tmem-231, trak-1, trpa-1, tub-1, uggt-1, unc-103, unc-9, vab-15, vps-35, vrk-1, xbx-3, xbx-6, Y53G8AM.4,
Y55D5A.1
